Gene list: BIOCARTA_ATRBRCA_PATHWAY
Species: Mus musculus
Database: MSigDB 2026.2.Mm, BioCarta pathways
Description: Role of BRCA1, BRCA2 and ATR in Cancer Susceptibility. BRCA1 and BRCA2 were identified genetically as breast cancer susceptibility genes when a single copy of the gene is mutated and are involved in the cellular response to DNA damage, including blocking cell cycle progression and inducing DNA repair to preserve the integrity of the genome during cell division. BRCA1 and BRCA2 induce double-stranded repair of breaks using homologous recombination, in part through activation of RAD51. BRCA1 acts as a ubiquitin ligase targeting the protein FancD2 that activates checkpoint control, integrating the ATM response to ionizing radiation and the FA response to cross-linking agents like mitomycin C. Mutation of one of the several components of the FA complex involved in maintaining integrity of the genome leads to the condition Fanconi anemia. One member of the FA complex was recently identified as BRCA2, which leads to Fanconi anemia when both copies of the gene are mutated. Another related factor involved in the response of cells to DNA damage is the kinase ATM. ATM is mutated in patients with AT, a condition with many similar traits to Fanconi anemia. Like ATM, ATR serves as a checkpoint kinase that halts cell cycle progression and induces DNA repair when DNA is damaged. Loss of ATR results in a loss of checkpoint control in response to DNA damage, leading to cell death, and deletion of the ATR gene in mice is embryonic lethal. ATRIP is a protein that interacts with ATR and is a substrate for its kinase activity. ATRIP is required for ATR function, and removal of ATRIP also leads to a loss of checkpoint control of the cell cycle. ATR and ATM kinase targets include repair enzymes like Rad51, and the checkpoint kinases Chk1 and Chk2, as well as BRCA1 and BRCA2. The close relationship of the genes involved in breast cancer and Fanconi anemia has helped illuminate this signaling system, and may help lead to improved understanding and treatment of these conditions.

Members (19):
Rad9a, Atr, Mre11a, Chek2, Chek1, Brca2, Hus1, Rad51, Fanca, Nbn, Fancg, Fancd2, Trp53, Rad1, Brca1, Rad50, Rad17, Trex1, Fancc
